choline kinase activity
Xenopus tropicalis, Gene Ontology annotations

Catalysis of the reaction: ATP + choline = ADP + choline phosphate + 2 H+.

Identifier: GO:0004103
Parent terms: is a kinase activity; is a phosphotransferase activity, alcohol group as acceptor
Aspect: molecular function
Evidence codes: IBA biological aspect of ancestor; IEA electronic annotation

Genes annotated directly (2):
- chka (choline kinase alpha): enables, IEA; IBA
- chkb (choline kinase beta): enables, IEA; IBA
